cellular_component (part 1 of 4)
Homo sapiens, Harmonizome dataset LOCATE Predicted Protein Localization Annotations

The part of a cell or its extracellular environment in which a gene product is located. A gene product may be located in one or more parts of a cell and its location may be as specific as a particular macromolecular complex, that is, a stable, persistent association of macromolecules that function together. (Gene Ontology, GO_0005575)

Link: http://locate.imb.uq.edu.au/searchpages/HumanGO:0005575.shtml
Set type: cellular component
Association: protein-cellular component associations by sequence similarity to localization sequences
Measurement: association by computational motif search

Genes (10891):
CSF3R, FCER1A, ATXN3L, KRTAP10-12, LKAAEAR1, MICB, SHLD2, ARHGDIA, BCAT2, MYO3B, MTPAP, FAM90A9, LOC392232, ETNK1, BACH2, CASTOR1, C1orf52, BOLL, ACTL6B, PJVK, CYTH2, ABCD1P5, HS3ST1, LRP10, ERP44,
LINC00922, MCRIP2, GOLGA6B, ATP13A4, LOC101930241, FAM117A, EIF2A, IL17RB, CDKN2B, HECTD2, GRM7, CRYBG2, ADAM20, AKR1A1, KANSL2, IGFBP2, DRC4, DAP, DTHD1, GOLM2, GATA5, IRF7, GYPA, FAM90A18, MTMR12,
CLEC9A, MAIP1, ANPEP, C2orf72, ASMT, GGA3, AKR1D1, HMGB3P22, FMNL1, GID8, KPNA4, ATAD5, ARFGEF3, GARIN1B, GLIS2, FST, FOXQ1, BCRP1, GCA, MYO7A, BLOC1S2, BCKDK, B3GALT6, CLTB, GCNA,
CCND3, ANKS1B, GRK7, HMGB1P26, MYOCD, AMELX, MAPK10, QNG1, C6orf62, SACK1B, COMMD10, BHMT2, LCA5, MDM4, CLPSL1, BAG4, B4GALNT2, DNAAF2, GARNL3, MIA, LCORL, GPR19, COX19, GATD3, RADX,
LPL, CLEC1B, FAM120B, ACBD6, INPP4A, MYLIP, MYF6, CSTF3, DDX4, BMI1, ACADL, CORO1A, KCNV2, IL17RE, IL40, GNAL, KNDC1, LSG1, MRPS9, GOLGA6L9, LSS, KLK5, CYP2C9, ARID4A, CABCOCO1,
ALX1, GSE1, AKAP7, FAM228A, COPS5, ALG1, HELZ, CLSTN2, LYPD4, COPS6, KRTAP9-2, EXOC3, COL10A1, CGAS, LINC00114, C1GALT1C1, COL13A1, GPHRA, B3GNT8, ALOX5, IL2, CDC25C, MOCOS, GTF2IP3, HSPB3,
FGF6, ANKDD1A, FNDC9, ECSCR, NAALAD2, FGL2, ADGRG3, C1RL, LDLRAD2, CCDC178, HHATL, MCAM, CBLIF, FKBP7, LRRC74B, IFT80, DDN, LOC728819, LMBRD2, KRT84, COA8, CCDC3, GP1BA, ATOSA, EDN2,
SLC12A2-DT, LIN7A, LRRC8A, CCDC7, CFAP206, DUBR, COMMD3-BMI1, ATAD2, CRIP3, CCN2, COL5A2, MYCN, GPC1, MYBPC2, LOC342293, LGI4, FLRT2, ME1, MPG, G6PC1, HMGB3P24, ATP2B3, MRPL13, LAIR2, DNAJB5,
CTSZ, KRT74, LOC648149, EFEMP2, CDC37, MAPK8IP1, LOC645357, ETAA1, GPR27, BSX, CFAP90, HHCM, LRRN3, BEND3, DEPP1, DPYSL2, CUX1, KLRC3, CA10, HPCAL4, DICER1, MS4A15, MPLKIP, CYFIP2, DLG1,
GRAMD1A, ANKRD16, AURKA, ENAM, AAMP, MFAP3, CFAP61, LRRC74A, LEF1, BTG2, BTG3, CNR1, DNAH14, ANKLE1, C2CD5, CDKN2D, EGFR, CHDH, MATN1, L3MBTL3, CCDC24, BAIAP2L1, LOC644554, LRFN4, CEP290,
CRB1, AFP, HNF4G, LANCL1, BRSK1, BMP8B, HAPLN2, COL17A1, ADRA2C, HIPK1, KIAA0319L, IL18, ARL1, COL23A1, BPIFB3, DYNLT1, CCNA2, CCN1, LOC642947, F5, FAM182A, SPMIP11, FRG2, CGB1, FUOM,
CENPS, IGSF6, HSPB9, ASIC1, COX10, ARMCX1, CDCP1, MPHOSPH9, ALDH6A1, NOCT, MAP4K2, HNRNPA1P35, CRISPLD1, EVX2, CGRRF1, FLII, CNNM3, LOC286297, CACNG4, LINC00410, MRPL53, LOC142937, C1orf54, BZW2, CAMK1D,
MANEAL, LYZL4, IL3, ASH2L, CFL2, MT1F, CSHL1, LY6G5C, HDAC3, ACSS3, MANEA, IFT22, ENGASE, CCDC22, JPH1, GSTT2B, AGPAT3, DCUN1D3, LHFPL4, DLGAP1-AS1, INTS9, MRM1, HAGHL, ADAMTSL5, ABCC11,
CGB7, LOC401320, AVPR1B, GPR61, LOC653541, KLHDC4, C2CD2, BCAP29, FRAT2, CCDC186, C11orf52, BUB1B, CASQ1, ATAD3C, IP6K3, DLEU2L, ISOC1, FERMT2, HAT1, ABCB6, GBP5, LINC03040, ACADS, DCTN4, LOC645852,
ANP32A-IT1, FAM170B, GAGE3, FGF17, DCAF7, LINC02897, FAM74A1, APOL5, CETN3, LPAR3, GEMIN2, DCLK2, ANK2, MCOLN1, GJA1, KIN, CLEC4C, FAM43B, DLG2, EPHA1, ANKRD13D, EI24, LOXHD1, KIAA1958, DNAJC22,
EMP2, N4BP3, LRRC20, MTF1, B3GNT1, KCNAB3, CELF2, EXOSC4, LCN1P1, ERCC6L, KLRG1, CYP2J2, HSPH1, C18orf32, DEFB133, CDYL, KLHL41, FLJ32154, DAOA, FAM90A14, ACAN, CLPS, ECD, HOXC10, CTBP1,
ARTN, FUCA1, DERL3, COQ8B, LOXL2, EIF3A, ALDH1L2, HPGD, EIF4A2P4, JRKL, MYH7B, MAGEC1, LINC00469, LOC644681, MAFK, CCDC74B, MRPS34, LOC285442, LCMT1, ACTL9, C11ORF48, FARS2, CRTC2, FAM81A, SEM1,
BTF3, EDN1, PHETA1, LOC101929876, LOC124685, ISM1, NTMT2, LGMN, ARHGAP20, LGALS2, ASCL2, GGCT, REXO6P, HUNK, GJD2, DBNDD1, CDH24, EML4, FSTL5, CLCN4, LNX2, KCTD19, MRPS21, EIF2AK1, H2AP,
LOC400879, HMG20B, IL33R, CAMSAP1, MIF4GD, KRTAP17-1, GRTP1, ASB16-AS1, MBOAT4, SPATA46, ARMC8, DDX18, CCDC159, JADE3, GJD4, CPA4, DENND5B, HDAC6, LOC150051, KLHDC2, ARFRP1, ELK1P1, GRAMD4, GALNT2, HSPA13,
GTF2IRD2B, CCDC124, LEP, MRGPRG, KHDRBS2, MMP17, CHIT1, CLUH, DZIP1, CFAP46, ENOPH1, CENPVL2, GBP3, BEND4, LOC145783, ELOVL5, HPSE, BICDL1, MYOC, KRTAP4-12, CCDC25, LOC645263, CXCL2, GJB5, DDX39B,
GRP, GSTTP2, MRPL33, FOXN3-AS1, BOLA2, ACYP2, FZD8, KRT126P, GPX3, LOC440982, DENND5A, DPM2, IRF5, CAD, CEP85, INPP5K, KRTAP10-8, MAPK7, HDAC2, FSHR, CSPG4P2Y, GOLGA8B, MRPS17, GPSM1, MTARC1,
MTRF1L, COX8C, ABCB1, ERP29, KRT31, ADAMTS15, LOC646745, FBLIM1, EIF3M, BRD2, IGKV1OR-3, GSTM5, DLGAP5, GOLGA2P9, MMAB, LPAR1, FGL1, DIAPH2, ANKRD7, FANCI, BTBD2, COL16A1, CFAP161, MTBP, ANKRD13B,
CHRNA2, MIR9-1HG, CCDC18, CLDN18, ENPP7, HAPLN3, IQSEC3, CRY1, MCRS1, FAM30A, HLA-C, LOC399716, ATP5MJ, ABR, IGFLR1, DGAT2L6, ODR4, HLA-DRB5, C2orf81, PIERCE1, GFPT2, DDX1, DDHD2, FAM111B, MISP,
LYSMD2, IRF9, BMP2, CEP57L1, LOC642643, CCDC15, FBXL5, HCN2, CDC37L1, KRT76, HSF2, CPLX1, FAM234A, HGSNAT, MAN1A1, KLHL21, BAALC, AK4, HAAO, ITLN2, DBNL, DCTN6, CD48, CEP15, TMEM121B,
HFE, ADCY2, CNIH3, FEV, GPR146, BPIFB4, CLPP, ERVW-1, ALOX12P2, CTHRC1, LOC643576, CSGALNACT2, BEND7, CAP1, FAM133A, F13B, KCNK1, DNAJC16, DAO, G6PD, GAGE8, MSS51, GGT3P, CUL2, CETN1,
GABRA3, MMRN2, CORO2A, HERC4, MGAT3, ABCD1, CD93, FOLH1B, CLTCL1, CATSPER3, LRRC31, CXADRP1, LOC728660, ARMCX6, LINS1, CD209, GTF2E2, MRPL51, CABP7, CORO1C, CASP1, NOPCHAP1, MB21D2, HSF2BP, DUSP16,
ITGBL1, MYOD1, MSTN, GNE, CXXC1, ELK3, LOC401052, LINC03042, APOBEC3F, KRTAP13-1, CBR4, CCDC169-SOHLH2, ATP6V0C, PATJ, GLTPP1, MSI1, GLDN, MDH2, CENPV, DLAT, DACT2, HEXA, KPNA7, LYPLA1, AGAP3,
DENND6B, LCE1B, HAL, KCTD15, DPF2, NABP2, DYNC1I2, IST1, IVD, DAAM2, CDH13, ACAD9, HIVEP1, CLEC2B, KLHL18, POGLUT2, CBLB, KCNAB1, CYBRD1, GMPPB, HSD3B2, ARIH1, HMGCS1, LIMS1, CHPF2,
KRT20, CHRDL1, LOC649201, EFCAB11, FDX1, IER3IP1, KIF15, GHITM, ANKRD13A, CLDN20, FERMT1, DHX32, LOC645949, EFNA2, KCNIP4, CROCC, MRC1, HP, CHODL, CLC, LARS1, KRI1, FNTB, ERAP1, LILRA1,
CD5, EIF2B3, HES4, KLHL36, IL1R2, PPDPFL, DSTYK, ATG4A, MAPK8IP1P1, VPS50, C2CD2L, ATXN10, MEDAG, GTF2IRD1, GLIPR1L2, LTB, MYRF, CAV2, CARMIL3, ADISSP, KCNK12, MOSMO, CCDC78, MRPL30, ATG7,
LRRC77P, LOC649935, KPLCE, LRRC40, ALMS1P1, DAB2IP, GIT2, LRRC3B, HTR3D, HAUS3, HMGCLL1, DZANK1, CHFR, MRPL21, AR, ALCAM, LOC390282, GPC2, LINC00477, LOC644215, GATB, IL13, LFNG, ANO7, MAML1,
GRIP1, CDKN1B, FLJ32255, CS, MGARP, KHDRBS1, AP3B2, IGFBP4, TENT5D, JTB, ARL3, CSN1S2AP, MYEOV, CDX1, H3-4, ARL6IP5, LRFN3, MYADM, GTPBP3, ACAD10, PCOTH, MAN2C1, C1orf56, FGF14, DENND3,
ENTREP3, ATXN2L, CCL14, CTSB, KCNH2, KIAA0513, C7orf57, CSNK1A1, CSNK1D, LINC01116, C5orf47, FAM231D, LOC642262, IMPDH1, FNDC1, GPATCH2L, ARID3B, LAP3, ANAPC1, LOC643770, ATG3, CYP2B6, TEKTIP1, CMTM4, FUT9,
FRYL, LGALS8, HMBOX1, FAM131C, HPS3, FOXRED2, EIF4A3, COLEC10, AOC1, GLI2, CHST6, CLIC2, ERAL1, MTFR1L, LINC03041, KNL1, HOXC9, AKT1, ATOH7, GOLGA6L4, FAM149B1P1, APBA3, MRAP2, INPP5D, AP4E1,
LOC389607, ATF3, HNRNPA3P6, HSH2D, BLZF1, FAT1, CYFIP1, ALOX12B, HEPN1, ARHGAP44, FAM171A2, DPRX, DNAJB4, LINC02911, JAZF1, FRY, BDNF, LRTM2, LOC400927, LDHD, CCL26, BRCA1, CIMIP2A, A2M, ITIH5,
LY6G6E, METTL25, CTXN3, DENND10P1, HTR3E, CHLSN, ENO3, GPR87, GRIA1, CCDC150, CCL24, EP400, HPDL, ADARB2, BDP1, CCNI2, LIG1, CP, CADPS2, MAST4, MIB2, LDHC, ARL13B, FAM135B, FAHD2A,
CTSD, DYDC2, FBXW11, ECI1, APLNR, HLA-DRB4, WDR97, CTSG, LOC646066, LOC642502, ABL2, C5AR1, AP5Z1, LINC01098, ADO, CYP8B1, AZIN1, GNAQ, BUB1, BATF, LDLRAD3, DCLRE1A, CMTM7, ITGA2B, LONP1,
LOC388780, LYPD6B, PRXL2A, CIZ1, FZD7, EIF3IP1, LEO1, DIPK1B, BRI3BP, DISP2, CDIPT, ACACB, DISP1, LINC00471, FAM110C, CFAP44, EBNA1BP2, FOXP4, MEGF11, DTYMK, HSPBAP1, BKGD, AZI2, ATXN7L3, ACIN1,
ALOX5AP, MEIOB, HEXB, LINC00305, DDIT4L, CLGN, DFFA, KRTAP9-3, CDV3, DENND6A, MAGEA4, ENOX2, FAM209A, DNALI1, ARHGAP4, CDK5R1, KCNC2, LELP1, EEA1, ESRP1, ELF1, ELP2, MANBAL, EFNB1, GABARAPL2,
GLRX2, VSIR, CYP2AB1P, CDC14B, HACE1, FOLR2, FGF10, LOC650293, CCDC172, NACA4P, SMIM29, KIR2DS1, CDK16, CD80, DARS1, IFT46, DTX3L, LOC254028, EID3, DNPEP, MROH1, MDGA2, EPHA6, ELAC2, CNTFR,
CHD3, ARMC5, MED30, ADGRA2, ANO5, TEKTL1, CLEC4E, BAIAP3, GDI1, ARF6, MRPS22, DRC2, LOC646719, FBXO5, LOC340113, ITGA10, DIS3L2, GGNBP2, EDIL3, ATRIP, DHRS11, CPO, BLNK, FGA, MRI1,
DNAJC15, IQGAP1, AKAP9, FOXB1, BYSL, DDTL, C6orf136, HNRNPA0, GTF2H5, BCCIP, ACAD11, CAMKK1, BCS1L, ENY2, MOGAT2, EFCAB6, C3orf38, FGB, CHKB, ECM2, FMN1, ABCA3, EDEM2, ARMCX5, IL5,
DCTD, ATG16L1, CNNM2, MFAP4, FRK, LOC441086, CFAP73, ADAMTS8, TWNK, ID1, LOC441601, GCNT2, ADAMTSL4, FBH1, HEATR4, CLASRP, CDR2, C19orf67, CLCN2, ITGA9, LOC644838, DPP6, BTF3L4P2, KCNIP2, CHCHD6,
GBA2, HTR6, KCTD13, LHX2, ARPC2, RESF1, GABARAPL3, MAP3K9, EPN3, LYPD1, TCIM, CHST5, GPR34, MBD5, ICMT-DT, CIART, ANGPTL4, DTNBP1, CMC1, MARCHF3, GABBR1, AGBL2, GDNF, GXYLT1, LMO2,
IFNA2, C8orf33, GOLT1A, GIMAP4, KIF6, CHST7, DPYS, ARMH4, ANTXRL, ELK4, MAPK15, CILK1, LINC00938, ATP10B, AFF1, MMP23B, KLF12, ATP5PD, MYCBPAP, GLCE, CRHBP, BACE1, GADL1, GFRA2, CACYBP,
KYAT1, MARCHF6, FOXA1, AIFM2, EEF1B2P5, HSPB1, MT1CP, ANKRD22, H1-7, GGT1, MAP7D1, LINC00200, LOC644794, GRIN2D, C3orf70, LDB3, HHIP, MAD1L1, MIR22HG, IFNA1, IGHMBP2, TOGARAM1, CRHR2, CLEC18B, FTSJ1,
KRTAP3-1, CDH16, LMOD1, BEND5, ELAVL1, HIPK3, KRTAP1-3, LOC645397, INSYN2A, AKR1C6P, LAMC1, GML, PCLAF, CUL9, MPO, LDLR, MIEF1, CCR3, LOC390998, PCARE, IREB2, CD9, LCE2A, MICOS10, H2AC6,
LOC729545, GPI, LINC00052, GSTA2, IGSF11, TSLIG3B, AFG1L, LOC100506422, SPACA9, GDPD3, FARSB, FGF2, CPA2, JAG1, CRCP, FCN2, MOCS1, BFSP1, DND1, CCNG1, CTBP1-DT, LOC653653, FAT2, GNPTG, KLHL33,
ACMSD, CPAP, LOC391771, LOC645434, ELMO1, EPGN, ACOT9, HSP90AA1, LOC646762, LOC645481, GNAO1, ASB16, LOC402634, KRT8, FZD10, AP3S2, CA13, MAP3K8, EXOSC5, DUSP3, CCNQP1, BARX1, MALRD1, ELF2, MROH7,
HCG22, INSR, APOBEC3B, CPA1, CDH12, MBD3L2, MLPH, DPEP3, DNAJC19, CENPN, E2F7, KCNH4, IRAK3, POPDC1, CCL3, HAUS8, ELAPOR1, CORO7, COL20A1, FOXP3, BGLAP, BECN1, CACNB1, ASB14, LOC644422,
ITGB1, COLQ, CEBPZ, LRRK1, HP1BP3, B3GNT7, MYO5C, KLHL29, LEAP2, CDC73, GAL3ST1, EPN1, ACTN3, LOC646970, MCUB, DESI2, FAM25EP, HMGN2P6, TASL, DBX1, CDH19, COLGALT1, GLIPR2, KCNJ11, MIOX,
GEMIN7, CEP97, MRPL48, MMS19, MIR4453HG, CDKN1C, ATP6AP2, GRK4, COG6, DEFB109B, DUOX2, HMGN4, FOXJ3, ARHGEF12, GRM3, GUF1, ECE2, ITGB1BP2, C12orf56, HMGB4, AQP11, MVB12A, ADGRD1, DCST2, BPESC1,
ANXA9, GHDC, G0S2, CCDC102A, CIAO1, MYL3, GIPC1, MBP, FER1L6-AS2, ETV6, EEF1A1P11, LOC643855, CLCA2, CSPG5, SLX9P1, KANSL1-AS1, ENPP2, BPY2B, LOC401957, MIEF2, CABLES2, C11orf58, CD63, MYL1, ARID5A,
FLG, ABTB3, MED26, LINC00997, KBTBD12, EVPL, MIA2, RIOX2, FAM74A4, MCM3, IHH, BTBD7, FURIN, CELF4, CPSF2, AKAP8, MLYCD, AGBL3, HSPA4L, BSCL2, IL18RAP, AGAP2, GNB3, FBXO41, FCHSD2,
INCENP, FBXW8, MMAA, DNAJB9, MAPK8IP3, ADCY7, MZF1, LUC7L2, C4orf46, CPNE9, HOMEZ, FAM162B, BPIFB2, MBNL1, ACSM2B, AMELY, C4orf50, MPZL3, GRXCR1, H2BC5, CYLC2, ACER3, EIF4E2, AHI1, ACHE,
CPA5, CYTH3, CYB5R2, IQGAP3, CPEB2, EXOSC8, MPDU1, IFNL2, CWC22, MYG1, FSIP1, IZUMO2, LOC645272, CELA2A, LOC643888, MED10, MMP12, RAMAC, SLC49A3, CNTN3, INO80B, ZNG1F, GZF1, HLCS, DEFB115,
FBXW10, ART4, ADRA1D, ANKRD30A, ETFA, LOC102725016, DLST, LINC02691, METRN, AK2, MMGT1, ABO, ERI3, MPL, ARID2, MSMB, CEP89, FAM99B, MED17, MGAM, FAM13B, DHRS7B, FASTKD3, ERGIC3, LMNA,
ACLY, COPS3, MICAL1, LOC340268, GRB7, FABP12, CIMAP2, DEDD, IFRD1, CPNE3, LINC00869, AHCTF1, CATSPERE, GNRHR, CFAP54, MAN1C1, ALDH3B1, CDRT4, MAGI2, DNAJA4, KATNA1, CICP17, KRTAP4-11, BBS10, CCKAR,
FBXW10B, ASAP1-IT1, CLP1, FAM25A, AP1AR, AK5, BRAT1, FLJ22184, F7, ARHGAP5, DES, EML2, CCT5, C5orf34, FEM1B, AMY2B, GM2A, CDIP1, GYG2, CTAGE15, GGT2P, AMMECR1, LRRN4CL, LOC643862, CAPN12,
HMGCL, COA5, LOC391746, RRM2, FAS, DCUN1D5, MKKS, CA12, MORN5, H1-6, LINC02913, COPS9, GIMAP7, LOC440084, HMGB1, FRS3, GTPBP6, CCDC50, ATP6V1B1, LAMA5, HNRNPH3, CABP1, DYNLT3, LOC653380, GLYATL3,
CCDC162P, LZIC, AEBP1, IGSF21, MRPS18C, BPIFB6, MCOLN2, HES3, COQ9, EN2, MMADHC, HMGA1, ATP6V1G1, DRC1, EEF1B2, GARIN3, METTL2A, DUSP5P1, FBXL13, EIF3L, LRRC8C-DT, MAP4K1, CFAP300, CTRC, ADGRE4P,
KIF17, BCL2L12, MT1G, CCDC146, ACTG2, ESRRB, KCNJ15, DONSON, EIF3C, EOLA1, DNMT1, ACYP1, BAZ2A, AMPD1, HK1, DHRS7, DUSP8, MFSD6L, CISH, POFUT3, C2orf69, LYSMD4, LOC642730, MKI67, ERCC8,
EGLN2, ASB1, LOC643381, FABP5, MYH10, MICU3, FGF22, CCL23, IFNGR2, LOC441454, AFG3L1P, NAA15, KMT2A, DMRTC1, GGH, DUSP11, ACTL10, GUCY1A2, CD109, MIPOL1, IL27RA, ANAPC15, ACER1, LOC644450, CTSO,
ARHGAP40, HMGN1, FUNDC1, ADNP2, ARL6, EIF4ENIF1, ADNP, MRPS27, ATXN1, ENDOD1, CYP1B1, LOC642692, MSN, DSG4, LRRC37A3, ARSG, INTS7, HEATR3, GPRC5D, LOC643605, LINC02877, MEIS2, HIVEP2, GKN1, DYRK2,
IFI44L, GCSAML, LOC643630, ADGRF3, BAZ2B, GSTT1, AJM1, GRIN1, MYPOP, NIBAN3, KCNK15, C10orf120, GPR143, GNPNAT1, KCP, IL6R, MTHFR, ITGB7, ARHGAP29, MSR1, ADGRL4, FOSL2, FAN1, MTMR8, INGX,
INPP5F, KRT33B, BRF2, BCO1, COL6A4P1, AIRE, ISM2, DNAAF1, LOC113230, LOC644893, HMGB3, GBGT1, LARP1BP3, DMRT2, FGF18, ATOX1, LOC441956, EIF4G1, CCRL2, DPY19L4, ANKH, MYO6, LINC00654, SAMTOR, LOC728877,
FGD2, MYEF2, CNGB1, DNM1P34, LMAN1L, MALSU1, HS3ST6, FCN3, CSPG4P5, FMO6P, HSD11B2, EPCAM, DXO, G3BP2, LSM12P1, NAA50, ABHD13, MYH2, ATP5F1B, EDNRB, LOC392145, FUT7, MSTO1, AP3B1, FBXO33,
MAGEE1, ARHGEF37, EOLA2, LINC02907, FAM178B, HRH2, CILP, CLIC4, ABCC3, LMBR1, CALCR, DNAJC21, MRPS23, MAPKAPK3, CCDC140, ERCC3, DTX4, CDS2, ARHGDIG, FAM220A, EVI5L, HSP90AB1, CLDND1, GDF3, ACKR5,
ABCB10, DIP2B, GCFC2, KIF7, KRT18P51, BMERB1, CCL2, GCM2, CAPG, AMFR, FEZ2, GOLGA2P5, DCDC1, EXOC3L1, GP5, BEX1, ATP4B, DOK3, GADD45G, CER1, LRRC8C, HHIPL1, CDH8, CCDC177, IL9,
CDKAL1, FREM3, EXOC3-AS1, BCL11A, HIKESHI, MED25, GCN1, GABRG3, MOB3C, COL26A1, CDC37P1, GSTA4, CEP85L, COL15A1, GAL3ST4, CARD9, ATP6V1D, AMZ1, CXXC5, LYPD5, CDNF, CWC25, MKX, LINC00452, KDELR2,
CHCHD10, CNOT1, CD207, CSNK2A2, CNOT11, ABCB9, DSCR9, EGLN3, LOC646471, LTAP1, COPB2, CALML6, HSDL2, IARS2P1, MBOAT7, DEMA1, ACSL1, BRICD5, ACAA1, CD40LG, KCNK9, AMDHD2, LINC00303, GLUD2, HSPA5,
ERCC1, LINC01144, DHRS13, ACBD3, B3GNT3, DDX47, ITGAV, ANXA4, BTAF1, ACSL3, APOA5, FBXO2, BTBD1, ADIRF, MCM3AP, GALT, ANGEL1, CCL22, IL32, MIMS2, KITLG, DHX34, COCH, LEMD3, GRK1,
CALY, DRC9, ADAMTS1, EPPIN, APOA4, CCDC63, HSPA8, AMDHD1, ALDH2, CR2, ESD, CYP4F10P, DIMT1, CLU, FCGRT, CHRAC1, MTUS1, ANKRD60, PLAAT5, CPE, EGFL7, IGF2BP2, CCL28, ADIPOQ, FAM177A1,
ADAM21, MLN, EMC7, GJA10, DPEP2, BEX2, BEX5, HES1, LDB1, DNASE2B, CDH5, IGSF23, MAP3K12, C2CD4B, ARHGAP39, DMP1, FASN, MRPS25, CRADD, ACADSB, DDX55, LINC00705, ENPP1, KIF2C, AGBL4,
DAZ1, ITPKC, LMNTD2, VEGFD, C8A, H2AC21, QTMAN, CXCL3, ENTPD6, ANKRD53, MOXD1, GCOM1, CEP131, BTG4, MREG, DYRK1B, HMGN2P16, FAM90A8, KIF26B, MINDY3, ATR, CLCF1, HSP90AB6P, ARL15, BRD1,
CSAD, BOD1L1, IL9R, MAP2K5, DIXDC1, INSM2, ALAS2, HEATR1, LNPEP, EIF3FP3, GEMIN5, ACTR2, LOC642969, LOC646388, CCER1, ANGPT2, LMOD3, CLTA, HYAL4, C1RL-AS1, HBS1L, SELENOI, ARMCX4, LIF, ING4,
METTL2B, KHK, CIAO2A, LOC149950, LYLDT1, ZC3H11D, LOC442382, TOGARAM2, ASNSD1, DNASE1, CCL19, FADS6, MPHOSPH8, CELA2B, LRRK2, GGA1, CLEC17A, KATNAL1, KIF3B, LOC400867, COMMD7, CCDC62, LOC342541, CT55, CPEB1,
LCE3A, CTNND1, KIF23, GOLGA8J, KMT2E, MST1, ASXL2, INMT, MIA3, FAM114A1, DAPK3, CNTNAP1, GALNTL5, MYT1, FADD, LARP6, DYSF, LINC01011, MCTS1, MYO7B, KLB, KCNJ14, MAPK3, CCR5, EFCAB12,
BCAS3, ASB5, BCAR3, ACSM5, CHCT1, FGD4, APOBR, ACTC1, JADE1, INE1, MITF, F8, DPP10, CD58, CEP350, VIRMA, LOC283804, SIRAL2, CARD10, GPR75-ASB3, MAGED2, HLA-DMA, MCIDAS, BDKRB2, EPOP,
KCNAB2, CHST13, MUC17, IRX5, LOC647208, YJU2B, CSK, MTIF3, F9, LCLAT1, NKAPD1, KIAA1671, COPS7A, FNDC10, LMAN2L, LINC00944, MNT, ANGPT4, LINC01465, ING3, LOC392440, HCFC2, CDC42SE2, ING2, LRCH3,
DHRS2, COL18A1, GCC1, MIER2, PHAF1, CADM3, LZTS1, KIF1C, LMBR1L, CCDC106, FRZB, CLXN, ANKRD61, DAB2, GDAP2, CTNNA1, LINC01002, CNN3, HMHB1, KCNK16, GHRH, TRIR, MSGN1, FA2H, H3-7,
MED9, GPR15, F3, CHRNB1, KCNA3, CNIH2, KDM5D, ANK3, EEF1E1, CCDC54, IL20, MYDGF, MYO1C, ANKRD36, DQX1, MICAL2, ANKRD6, DPH3P1, CSNK1E, LMNB1, HEY2, CHERP, PRDM16-DT, ATF6, GPX4,
MITD1, FHL3, GAREM2, GNAI3, ENAH, CCDC32, LOC399815, KLRC2, LINC00467, H2BC14, CRNKL1, ERCC2, LINGO2, H2BC1, TSPOAP1, CPVL, ATP6V1E2, LOC403323, CDCA5, CPA6, MSANTD3, FLJ45513, ASPHD2, SRARP, LRRC36,
NAA25, MOV10L1, BAD, GALNT11, FCGR2C, LOC145837, ALG2, CSF2, DGCR2, FRMPD4, APOA1, DIDO1, LINC00488, DIPK1A, CNOT6, ESYT3, CRTAC1, EHBP1L1, LGR4, GRAMD1B, BCRP2, GLRX5, LCE3E, KBTBD3, KANK3,
IFNLR1, CLASP1, FGFBP3, CIMIP1, HPS1, COX7A2P2, HLA-G, CHEK1, CAPRIN1, GCGR, FKTN, FGFR4, LANCL3, ACAA2, DUSP28, CHMP1A, GFRA1, PSME3IP1, LOC100653049, AGAP1, C14orf132, EXD1, CGA, MC1R, CEACAM16,
CRACR2A, AKAP3, EEF1A1P9, C10orf53, PALS2, DHRS4, EFHD2, C2CD4A, ANKRD20A20P, GARRE1, NAA40, HSPA14, H1-9P, MYOZ2, LINC00710, IL13RA2, LOC643542, CELSR2, GPR25, DNAH8, CCNL1, DZIP1L, FBXL20, KRT6B, GPR107,
SMIM26, CD44, ASAH1, MPP3, ANGPT1, GMEB1, ABCB7, EPHB3, CATIP, FAM201B, KIF19, LOC441167, CCDC120, C14orf39, CCDC110, C3P1, FFAR1, BHLHE22, CEP152, GRWD1, ARHGEF26, LOC644285, FOXK2, KIAA1328, FLJ46836,
COMMD9, GSX2, APRT, LMF2, GCKR, XTBD1P1, CLEC4F, INTS11, MAPKAP1, DAND5, FANCA, IDH3G, CHAC2, FRMPD2, NALF2, ARMC10, CD69, MCMDC2, MICAL3, FTHL17, LIM2, LEPROTL1, FOXR2, IKZF5, FOXF2,
ARL6IP6, ADAM17, KIFBP, ASF1A, CASP14, MAD2L1, CPNE5, H2AC8, AGR3, MMP19, COL27A1, EDC3, CCR7, KIAA1549, LOC644172, DPP8, MAN2B1, LRRC47, CAMSAP2, GRB10, CHST4, MAPKAPK2, MEPCE, ANKRD26, CST2,
ADM2, ARHGEF15, LOC644173, MZT2B, MED18, MARF1, CORO1B, HERC2P3, DLD, MARK2P10, FETUB, LOC390705, CLPTM1, HOXD3, ATAD3A, ETV4, ANKRD30BP3, ANKRD26P1, TEX44, FLI1, BTK, GRK6, MSMO1, BMP7, METAP2,
CD99, KARS1, CNGA1, FZR1, LRRC15, LINC02898, GDF7, IL4R, KLHL11, HEATR5A, LTBR, HDAC7, ECHDC3, PABIR3, ANKEF1, EIF4A2, HSPA6, BRF1, MAPK14, ADGRF2P, ADAM9, VMA22, IFNA4, C5, HTN1,
LGR5, MUL1, AAR2, LRRIQ1, CFAP107, MELTF, APMAP, MYOZ3, MAGEA10, AQP12A, ARHGEF9, AP5B1, ERCC6L2, MYO5A, TAFA4, KRT8P47, ILK, C8orf44, KLHL3, FAR2P1, MOSPD1, FGF3, CEACAM7, LARP7, LOC401296,
LOC101930072, DOCK8, MATK, BTNL3, ANKRD40CL, ATP6V0A2, HNRNPA2B1, GNPTAB, MOB2, CPNE6, MTA2, LBX1, HLA-DMB, ATP4A, INPP4B, KCNMB4, SACK1F, IZUMO1R, COLEC12, AKAP12, ALG1L8P, MAEL, EEF1DP1, RHEX, DEK,
LZTS3, ATG101, KLK9, IFT20, ISY1-RAB43, DLEU1, GOLGA1, FAM87B, EPS8L3, ATP1B1, CALD1, SPRING1, BMP4, CTSC, INTU, CCDC141, SHLD1, FABP7, NICOL1, CEACAM8, ASPN, C6orf89, CCND2, FLVCR1, DECR1,
GPR37, FGF21, GNG11, MMP9, ANKRD18A, C21orf58, CACNA1F, MRPS31, LIPM, KRTDAP, HTRA4, C1QTNF9, CASKIN1, ERVK-6, AMPD3, CYP2W1, ABHD17C, AVP, CCL8, C3orf36, ARMC6, CCDC51, MAB21L2, MYCT1, MAPRE1,
IL17A, HSP90AA2P, ASH1L-AS1, CTSK, BLOC1S5, IFNAR2, PGBDF, C1DP2, C22orf23, BAGE, CELF1, MOGAT1, LINC02817, MFAP5, ADGRL3, KRT81, KCNK4, MAP3K4, DLGAP3, CDK5RAP3, GCNT1, C1QTNF1, KCMF1, AFAP1, EHD3,
LOC285095, KLK3, MOCS3, CARD14, ARAP1, CAMK2N1, LILRB1, AAMDC, HAUS5, LGALS12, BAG6, KLHL27, CPNE4, EMD, DDX43, GMPR2, FNDC7, NEXMIF, FAXC, MRGPRX4, LINC01600, KIFAP3, AIPL1, CES1P1, ABCA12,
MMUT, MARCHF5, LINC00272, ENO2, LINC00596, LOC402641, ADAMTSL3, CXXC4, HOXB13, CD8B, MRPL43, FAM53B, FBXO24, MIR3976HG, METTL21A, FPR3, ASPRV1, C9orf85, CHRFAM7A, BCL10, L1TD1, IBA57-DT, CD244, GK3, CCDC169,
LINC03124, CFAP91, COMTD1, LINC01061, CBY3, CNOT8, CYTH4, ELANE, CCL4L1, MFGE8, CFAP47, JAK3, MAX, BSND, COMMD5, ACSL4, ALDH5A1, COPZ1, JMJD8, TLCD3A, CRNDE, FCRL5, ZNG1B, DEFB124, XTBD1,
EIF2AK2, FAM91A1, HINFP, LINC02903, INTS10, TAFA5, ALKBH3, ADGB, MTM1, CLDN6, MMP2, MYO15B, CYTL1, FHIP2B, HEPHL1, IFT38, H3Y1, LIN54, CERCAM, KIF18B, LINC01191, LOC646241, EZH1, ZBTB7C-AS2, DEFB107A,
GJC3, GATA2, MIB1, CRLF2, FOXN1, GAB3, ACSS1, IFIT5, ITGB3BP, HPCAL1, ABCA7, HPX, CNST, FBXO27, GCM1, CDO1, GLIPR1L1, C17orf107, CMSS1, LOC283682, FAAH2, BCDIN3D, CHRM5, LOC441124, VPS26C,
EVA1A, CEP104, ASGR2, HYI, KCNQ4, GOLGB1, AMER2, B3GNT5, BEND2, COA1, LOC388813, MESP1, HAND2, HLA-DPB1, EIF5A, ENTREP1, GULP1, ESAM, GEM, CLNS1A, ASXL3, MTHFS, DMRT1, DACH1, LDC1P,
CCDC136, KDM4D, HOXD13, GARIN5B, KLHL15, GHR, ABCG4, ADAM23, CCNO, FTCD, INTS6L, CLDN16, GJB3, GINS4, CYLC1, GSDMD, MTERF4, CHCHD2P10, METTL14, KDM4E, CASP8, CENPA, CIAPIN1, DMAC2, IMPG2,
MORN4, ARAF, MAGEC3, FAM149A, SHISAL2A, AKNAD1, ATP6V1C2, CENPL, HSP90AB2P, CDK13, MAL, HIVEP3, CASS4, TSLIG2, FCRL2, KIDINS220, CXCL8, KLRA1P, BTBD8, ACSS2, ANKRD20A8P, B3GAT3, FARP1, ADCY9, MRPL17,
DDI1, HEATR9, BHLHE23, CAST, MRPL45P2, HSD17B6, IGF1R, GLT6D1, CEBPD, CIBAR2, LCN15, DEFB127, TMT1A, CRYL1, C1QTNF6, KRTAP3-2, GABARAPL1, KCNJ10, LIPF, ANP32B, CDH10, HNRNPA1P20, AGK, GRHL1, DRC3,
HSDL1, EPB41L3, DCDC2, DDX59, CENPB, ATXN7, JCAD, DEFB126, IL18R1, HSPBP1, DUOXA2, C9orf78, CEMP1, CD300LG, DDIT3, KCNT1, MX1, LCA5L, CNDP2, GLYATL1, CCDC38, MAB21L1, HYCC2, GTF3C2, GALNT6,
BCL3, GLB1L2, KLRC4, MIOS, HAO2, EPX, EIF3H, LOC653406, DYNLRB1, DEFB119, H2AC1, KDM7A, LOC401442, CSNK1G3, BCL9L, CROCCP3, COX6A2, GZMK, ITGB6, RIPOR2, KDF1, LYPD3, ARHGAP22, IFI35, MROH8,
HGFAC, ACTR3, MBTPS2, ARFGAP1, DDX23, GRIN2A, AGL, CTAG2, CLDN8, UQCC6, MTIF2, MLLT11, DRD5P1, DPY19L2P2, GK2, CTU2, GZMA, KCNH1, FOSL1, EXPH5, IKBKE-AS1, BMAL2, BORCS6, DEFB130A, FAM24B,
HIBADH, DENND10, GTF2F1, AADACL3, DMRTC2, E2F4, CDC42EP2, ADCY5, C18orf54, KRTAP22-2, ATL2, FAM53C, DHCR7, MRPS12, GPR62, FRA10AC1, G6PC2, AP2M1, FAM171B, CCDC69, ANAPC2, MAGEB5, CAPS, ACSBG1, BLOC1S3
